Valve Interstitial cell - Heart
Homo sapiens, Enrichr library HuBMAP ASCTplusB augmented 2022

Set type: marker genes of a cell type
Resource: https://hubmapconsortium.github.io/ccf-asct-reporter/

Genes (102):
ACSS2, AK1, ALDH18A1, ALDH2, ANKH, ANTXR1, ANXA5, ATP5F1C, ATPAF1, C1orf21, CALCOCO1, CBX7, CLMP, COL1A2, COL6A3, COQ8A, COQ9, CRY2, CTSH, CYC1, DMPK, DPY19L1, DUSP3, EIF4E3, EPS8,
EXT2, FBN1, FBXO31, FBXW4, FUNDC2, GABARAPL1, GAS6, GATB, GNG12, GOT1, GOT2, GSN, HADH, HADHA, HADHB, HAGH, HDAC11, HS2ST1, IDH3A, IL1R1, IL6ST, IQSEC1, ISCU, KIF1C, KIRREL1,
LAMB1, LAMC1, LHFPL6, LMAN1, LPAR1, MARCHF2, MFN2, MPC1, MPC2, MTFR1L, MXI1, MYO1B, NDUFB9, NFE2L1, PAMR1, PDGFRA, PDHA1, PGM1, PINK1, PIP4K2A, PKIG, PLPP7, POGLUT3, PPP1R3F, PRKCI,
PTPN13, RAB31, RAB8B, RASSF8, RGS5, RHOQ, RPN1, SDHA, SEPTIN11, SLC39A6, SLC39A9, SLC6A8, SNAPC5, SNRPN, SNTA1, STARD10, SYNGR2, TFEB, THBS2, TMEM143, TMEM248, TPST1, TRAK1, TWSG1, UQCRB,
UQCRC1, ZBTB47
